Organism: Mus musculus
Source: Mouse Genome Informatics, Mammalian Phenotype annotations of single-gene genotypes

Genes whose perturbation gives this phenotype (14):
- Stat6 (signal transducer and activator of transcription 6): Stat6<tm1Jni>/Stat6<tm1Jni> PMID:9492006
- Pla2g3 (phospholipase A2, group III): Pla2g3<tm1Murm>/Pla2g3<tm1Murm> PMID:23624557
- Rabgef1 (RAB guanine nucleotide exchange factor (GEF) 1): Rabgef1<tm1Glli>/Rabgef1<tm1Glli> PMID:15235600
- Cpa3: Cpa3<tm1Hrr>/Cpa3<tm1Hrr> PMID:15988029
- Chst15 (carbohydrate sulfotransferase 15): Chst15<tm1Oh>/Chst15<tm1Oh> PMID:20439988
- Ndst2 (N-deacetylase/N-sulfotransferase (heparan glucosaminyl) 2): Ndst2<tm1Lkj>/Ndst2<tm1Lkj> PMID:10466727
- Was (Wiskott-Aldrich syndrome): Was<tm1Sbs>/Was<tm1Sbs> PMID:14645152
- Hdc (histidine decarboxylase): Hdc<tm1Nagy>/Hdc<tm1Nagy> PMID:11478947
- Il5 (interleukin 5): Il5<tm1Anjm>/Il5<tm1Anjm> PMID:12150887
- Prss57 (serine protease 57): Prss57<tm1.1Gne>/Prss57<tm1.1Gne> PMID:33214666
- Stat5a (signal transducer and activator of transcription 5A): Stat5a<tm1Mam>/Stat5a<tm1Mam> PMID:15947484
- Il9 (interleukin 9): Il9<tm1Anjm>/Il9<tm1Anjm> PMID:11070175
- Mcpt1: Mcpt1<tm1Hrpm>/Mcpt1<tm1Hrpm> PMID:9708809
- Srgn (serglycin): Srgn<tm1Mabr>/Srgn<tm1Mabr> PMID:15231821

Further genes annotated to more specific terms (30):
Adtrp, Agr2, C3, Ccr1, Cd44, Dsg3, Enpp3, Fbn1, Gab2, Il3, Itgb7, Kit, Kitl, Lyn, Lyst, Map3k14, Mcemp1, Mitf, Nfatc2ip, Noa, Pla2g4a, Ptgdr, Ptgds, Sele, Selp,
Sharpin, Spred1, t, Tpsab1, Tpsb2

Phenotype: abnormal mast cell morphology
any structural anomaly of a cell that is found in almost all tissues, containing numerous basophilic granules and capable of releasing large amounts of histamine and heparin upon activation
Identifier: MP:0000359
Parent terms: is a abnormal granulocyte morphology
Child terms with annotated genes: decreased mast cell protease storage (2); decreased mast cell histamine storage (6); abnormal mast cell differentiation (9); abnormal dermal mast cell morphology (3); abnormal mast cell number (28)
